Organism: Caenorhabditis elegans
Source: Alliance of Genome Resources disease annotations
Evidence codes: IMP mutant phenotype

Associated genes (2):
- sas-1 (C2 domain-containing protein): implicated, IMP PMID:25412110
- tmem-231 (Transmembrane protein 231): implicated, IMP PMID:25869670

Further genes annotated to more specific terms (3):
- tmem-107 (Transmembrane protein 107)
- tctn-1 (Tectonic domain-containing protein)
- che-13 (Intraflagellar transport protein che-13)

Disease: orofaciodigital syndrome
A syndrome that is characterized by malformations of the face, oral cavity, and digits.
Identifier: DOID:4501
Synonyms: dysplasia linguofacialis; Gorlin Psaume syndrome; oral-facial-digital syndrome; orodigitofacial dysostosis; orodigitofacial syndrome; oro-facio-digital syndrome
Parent terms: is a dysostosis; is a syndrome; is a Sex Chromosome Disorders; is a Multiple Abnormalities; is a Craniofacial Abnormalities
Child terms with annotated genes: orofaciodigital syndrome IV (1); orofaciodigital syndrome XVIII (1); orofaciodigital syndrome XVI (1)
